Organism: Homo sapiens
Source: Probes & Drugs

Targets (8):
- CYP2C8 (cytochrome P450 family 2 subfamily C member 8): biochemical pActivity 4.96
- CNR1 (cannabinoid receptor 1): biochemical pActivity 9.15; cellular pActivity 8.62
- CNR2 (cannabinoid receptor 2): biochemical pActivity 5.82; cellular pActivity 5.82
- CYP3A4 (cytochrome P450 family 3 subfamily A member 4): biochemical pActivity 5.48
- CYP2C9 (cytochrome P450 family 2 subfamily C member 9): biochemical pActivity 4.75
- CYP2D6 (cytochrome P450 family 2 subfamily D member 6 (gene/pseudogene)): biochemical pActivity 5.22
- KCNH2 (potassium voltage-gated channel subfamily H member 2): cellular pActivity 6.0
- NR1I2 (nuclear receptor subfamily 1 group I member 2): biochemical pActivity 5.3

Compound: MK-5596
